Organism: Mus musculus
Source: miEAA, GO Annotations indirect mature

microRNAs (17):
- mmu-let-7b-5p
- mmu-miR-122-5p
- mmu-miR-142a-5p
- mmu-miR-1971
- mmu-miR-1981-5p
- mmu-miR-19b-3p
- mmu-miR-24-3p
- mmu-miR-3081-3p
- mmu-miR-33-5p
- mmu-miR-340-5p
- mmu-miR-3470b
- mmu-miR-381-3p
- mmu-miR-467f
- mmu-miR-539-3p
- mmu-miR-668-3p
- mmu-miR-669b-5p
- mmu-miR-669m-3p

microRNA set: low-density lipoprotein particle remodeling (GO:0034374)
